# Wnt protein secretion (GO:0061355)

Organism: Danio rerio
Source: FishEnrichr library GO Biological Process GeneRIF Predicted zscore
Set type: genes predicted for the term from their co-expression with genes already linked to it

Genes (80):
- ajuba (ajuba LIM protein)
- akap12b (A-kinase anchoring protein 12b)
- akt2 (AKT serine/threonine kinase 2)
- alcamb (activated leukocyte cell adhesion molecule b)
- amotl2a (angiomotin like 2a)
- apela (apelin receptor early endogenous ligand)
- arf1 (ARF GTPase 1)
- bmp2b (bone morphogenetic protein 2b)
- cad (carbamoyl-phosphate synthetase 2, aspartate transcarbamylase, and dihydroorotase)
- cdk2 (cyclin dependent kinase 2)
- cdx4 (caudal type homeobox 4)
- cemip2 (cell migration inducing hyaluronidase 2)
- crabp2b (cellular retinoic acid binding protein 2, b)
- ctnna1 (catenin alpha 1)
- cyp26a1 (cytochrome P450 family 26 subfamily A member 1)
- cyp26b1 (cytochrome P450 family 26 subfamily B member 1)
- ddx39ab (DExD-box helicase 39Ab)
- dhfr (dihydrofolate reductase)
- dld (deltaD)
- dlx3b (distal-less homeobox 3b)
- dvl2 (dishevelled segment polarity protein 2)
- efnb2b (ephrin B2b)
- eif4ebp3l (eukaryotic translation initiation factor 4E binding protein 3, like)
- elavl1a (ELAV like RNA binding protein 1a)
- ephb4b (eph receptor B4b)
- esco2 (establishment of sister chromatid cohesion N-acetyltransferase 2)
- etv4 (ETS variant transcription factor 4)
- fbl (fibrillarin rRNA 2'-O-methyltransferase)
- fgf3 (fibroblast growth factor 3)
- fgfr1a (fibroblast growth factor receptor 1a)
- foxi1 (forkhead box i1)
- fzd7a (frizzled class receptor 7a)
- gpc4 (glypican 4)
- gsc (goosecoid)
- gspt1l (G1 to S phase transition 1, like)
- hcfc1a (host cell factor C1a)
- hdac1 (histone deacetylase 1)
- hes3 (hes family bHLH transcription factor 3)
- id1 (inhibitor of DNA binding 1, HLH protein)
- krt8 (keratin 8)
- lamb1a (laminin subunit beta 1a)
- metap2b (methionyl aminopeptidase 2b)
- ncaph (non-SMC condensin I complex, subunit H)
- nog1 (noggin 1)
- nolc1 (nucleolar and coiled-body phosphoprotein 1)
- nucleolin (nucleolin multifunctional protein)
- panx1a (pannexin 1a)
- pard6gb (par-6 family cell polarity regulator gamma b)
- pcna (proliferating cell nuclear antigen)
- pes1 (pescadillo ribosomal biogenesis factor 1)
- pip5k1aa (phosphatidylinositol-4-phosphate 5-kinase, type I, alpha, a)
- plod1a (procollagen-lysine, 2-oxoglutarate 5-dioxygenase 1a)
- prim1 (DNA primase subunit 1)
- prpf8 (pre-mRNA processing factor 8)
- rac1a (Rac family small GTPase 1a)
- rad21a (RAD21 cohesin complex component a)
- rarab (retinoic acid receptor, alpha b)
- ror2 (receptor tyrosine kinase-like orphan receptor 2)
- ryk (receptor like tyrosine kinase)
- sae1 (SUMO1 activating enzyme subunit 1)
- sfrp5 (secreted frizzled-related protein 5)
- slc16a1b (solute carrier family 16 member 1b)
- smad5 (SMAD family member 5)
- smarca4a (SWI/SNF related BAF chromatin remodeling complex subunit ATPase 4a)
- smarcc1a (SWI/SNF related BAF chromatin remodeling complex subunit C1a)
- smo (smoothened, frizzled class receptor)
- snai1a (snail family zinc finger 1a)
- snu13b (SNU13 homolog, small nuclear ribonucleoprotein b (U4/U6.U5))
- sox19a (SRY-box transcription factor 19a)
- ssrp1a (structure specific recognition protein 1a)
- stm (starmaker)
- ttk (ttk protein kinase)
- ube2ib (ubiquitin-conjugating enzyme E2Ib)
- utp25 (UTP25 small subunit processor component)
- vangl2 (VANGL planar cell polarity protein 2)
- wls (Wnt ligand secretion mediator)
- wnt2 (wingless-type MMTV integration site family member 2)
- wnt5b (wingless-type MMTV integration site family, member 5b)
- yap1 (Yes1 associated transcriptional regulator)
- ybx1 (Y box binding protein 1)
